Organism: Escherichia coli K-12
Source: Gene Ontology annotations
Aspect: molecular function
Evidence codes: IBA biological aspect of ancestor; IDA direct assay; IEA electronic annotation; IEP expression pattern

Genes annotated directly (8):
- selB: enables, IEA
- tufA: enables, IEA; IBA
- fusA: enables, IDA PMID:8985244; IEA
- EF-P: enables, IDA PMID:1105576; IDA PMID:23239623; IDA PMID:23239624; IEA; 1 more
- tufB: enables, IEA; IBA
- EfpL: enables, IEP PMID:39622818; IEA; IBA
- lepA (30S ribosomal subunit biogenesis factor LepA): enables, IEA
- tsf: enables, IEA; IBA

GO term: translation elongation factor activity
Functions in chain elongation during polypeptide synthesis at the ribosome.
Identifier: GO:0003746
Parent terms: is a translation factor activity
